diacylglycerol-dependent serine/threonine kinase activity
Sus scrofa, Gene Ontology annotations

Catalysis of the reaction: ATP + a protein = ADP + a phosphoprotein. This reaction requires diacylglycerol.

Identifier: GO:0004697
Synonyms: diacylglycerol-activated phospholipid-dependent PKC activity; diacylglycerol-activated phospholipid-dependent protein kinase C activity; PKC activity
Parent terms: is a protein serine/threonine kinase activity
Child terms with annotated genes: calcium,diacylglycerol-dependent serine/threonine kinase activity (4); diacylglycerol-dependent, calcium-independent serine/threonine kinase activity (2)
Aspect: molecular function
Evidence codes: IEA electronic annotation

Genes annotated directly: enables, IEA (16):
PKN1 PRKD3 PKN3 PRKCD PRKCZ PRKCH PRKCI DGKQ PRKCQ PRKCA PRKCB PRKD2 PRKCG PRKCE PKN2 PRKD1
